intellectual developmental disorder, X-linked, syndromic 32
Homo sapiens, GenCC gene-disease validity submissions

Identifier: MONDO:0010473

Genes (1):
- CLIC2 (CLIC family member 2): moderate (x-linked, Genomics England PanelApp) PMID:22814392 PMID:25927380; limited (unknown, Labcorp Genetics (formerly Invitae)) PMID:24700761 PMID:25927380; supportive (x-linked, Orphanet) PMID:22814392; limited (x-linked, G2P) PMID:22814392

Shown not to apply (1):
- CLIC2 : disputed evidence (x-linked, Ambry Genetics)
